# protein neddylation

Organism: Homo sapiens
Source: Harmonizome dataset GO Biological Process Annotations 2015
Set type: biological process

Covalent attachment of the ubiquitin-like protein NEDD8 (RUB1) to another protein. (Gene Ontology, GO_0045116)

Genes (8):
- NAE1 (NEDD8 activating enzyme E1 subunit 1)
- NEDD8 (NEDD8 ubiquitin like modifier)
- RBX1 (ring-box 1)
- RNF7 (ring finger protein 7)
- TRIM40 (tripartite motif containing 40)
- UBA3 (ubiquitin like modifier activating enzyme 3)
- UBE2F (ubiquitin conjugating enzyme E2 F (putative))
- UBE2M (ubiquitin conjugating enzyme E2 M)

Link: http://amigo.geneontology.org/amigo/term/GO:0045116
